Sox4
Mus musculus, miEAA, NPInter mature

microRNAs (7):
mmu-miR-301b-3p, mmu-miR-1931, mmu-miR-721, mmu-miR-130b-3p, mmu-miR-92a-2-5p, mmu-miR-130a-3p, mmu-miR-136-3p
